# palmitoyl-CoA ligase activity

Organism: Rattus norvegicus
Source: Gene Ontology annotations
Aspect: molecular function
Evidence codes: IEA electronic annotation; ISO sequence orthology

Catalysis of the reaction: ATP + palmitic acid + CoA = AMP + diphosphate + palmitoyl-CoA.

Genes annotated directly (2):
- Acsl1 (acyl-CoA synthetase long-chain family member 1): enables, ISO
- Slc27a4 (solute carrier family 27 member 4): enables, IEA; ISO

Identifier: GO:0090433
Synonyms: palmitoyl-CoA synthetase activity
Parent terms: is a long-chain fatty acid-CoA ligase activity
